GMP kinase activity
Mus musculus, Gene Ontology annotations

Catalysis of the reaction: ATP + GMP = ADP + GDP.

Identifier: GO:0004385
Parent terms: is a nucleoside monophosphate kinase activity
Aspect: molecular function
Evidence codes: IBA biological aspect of ancestor; IDA direct assay; IEA electronic annotation; ISO sequence orthology; ISS sequence or structural similarity

Genes annotated directly (3):
- Pals1 (protein associated with LIN7 1, MAGUK family member): enables, ISS PMID:10753959
- Pals2 (protein associated with LIN7 2, MAGUK family member): enables, ISS PMID:10753959
- Guk1 (guanylate kinase 1): enables, IDA PMID:8663313; IEA; IBA; ISO; 1 more
